Organism: Mus musculus
Source: MSigDB 2026.2.Mm, Mammalian Phenotype Ontology

Members (53):
- Tyk2 (tyrosine kinase 2)
- Adk (adenosine kinase)
- Bsx (brain specific homeobox)
- Hint2 (histidine triad nucleotide binding protein 2)
- Per2 (period circadian clock 2)
- Il1rn (interleukin 1 receptor antagonist)
- Lepr (leptin receptor)
- Prnp (prion protein)
- Mefv (Mediterranean fever)
- Idua (iduronidase, alpha-L)
- Or10p1 (olfactory receptor family 10 subfamily P member 1)
- Htr7 (5-hydroxytryptamine (serotonin) receptor 7)
- Il6 (interleukin 6)
- Ptger3 (prostaglandin E receptor 3 (subtype EP3))
- Ucp1 (uncoupling protein 1 (mitochondrial, proton carrier))
- Mvk (mevalonate kinase)
- Pou4f3 (POU domain, class 4, transcription factor 3)
- Adora1 (adenosine A1 receptor)
- Oma1 (OMA1 zinc metallopeptidase)
- Otc (ornithine transcarbamylase)
- Cckar (cholecystokinin A receptor)
- Nr1d1 (nuclear receptor subfamily 1, group D, member 1)
- Prf1 (perforin 1 (pore forming protein))
- Nox3 (NADPH oxidase 3)
- Prlh (prolactin releasing hormone)
- Pzp
- Acot13 (acyl-CoA thioesterase 13)
- Ryr1 (ryanodine receptor 1, skeletal muscle)
- Cckbr (cholecystokinin B receptor)
- Clock (clock circadian regulator)
- Ptger1 (prostaglandin E receptor 1 (subtype EP1))
- Prokr2 (prokineticin receptor 2)
- Ptgs2 (prostaglandin-endoperoxide synthase 2)
- Pparg (peroxisome proliferator activated receptor gamma)
- Slc6a4 (solute carrier family 6 (neurotransmitter transporter, serotonin), member 4)
- Il1b (interleukin 1 beta)
- Hrh3 (histamine receptor H3)
- Trpv1 (transient receptor potential cation channel, subfamily V, member 1)
- Nmbr (neuromedin B receptor)
- Cidea (cell death-inducing DNA fragmentation factor, alpha subunit-like effector A)
- Hadh (hydroxyacyl-Coenzyme A dehydrogenase)
- Acss1 (acyl-CoA synthetase short-chain family member 1)
- Hcrt (hypocretin)
- Ache (acetylcholinesterase)
- Tacr1 (tachykinin receptor 1)
- Il1r1 (interleukin 1 receptor, type I)
- Apba2 (amyloid beta precursor protein binding family A member 2)
- Abhd6 (abhydrolase domain containing 6)
- Mchr1 (melanin-concentrating hormone receptor 1)
- Arrb2 (arrestin, beta 2)
- Ntsr1 (neurotensin receptor 1)
- Mep1a (meprin 1 alpha)
- Gabbr1 (gamma-aminobutyric acid type B receptor subunit 1)

Gene list: MP_ABNORMAL_BODY_TEMPERATURE_HOMEOSTASIS
any anomaly in the process in which an organism modulates or maintains its internal body temperature
Exact source: MP:0001777
